Organism: Mus musculus
Source: RegNetwork

Targets (2):
- Ldb2 (LIM domain binding 2)
- Ldb1 (LIM domain binding 1)

Regulator: Lhx1 (LIM homeobox protein 1)
